OMIM Gene-Disease Associations
Organism: Homo sapiens
Source: Harmonizome
Disease- or phenotype-causing gene mutations for heritable human diseases or phenotypes curated from biomedical publications

LPAR6 (woolly hair, autosomal recessive 1, with or without hypotrichosis)
CISH, IFNGR1, MTBS1 ({tuberculosis, susceptibility to})
COL2A1 (spondyloperipheral dysplasia)
MEN1 (adrenal adenoma, somatic)
PRKACA (cushing syndrome, acth-independent adrenal, somatic)
KCNB1 (epileptic encephalopathy, early infantile, 26)
IDDM7 ({diabetes mellitus, insulin-dependent, 7})
PHF6 (borjeson-forssman-lehmann syndrome; An X-linked disease that is characterized by intellectual disability, truncal obesity, seizures, hypogonadism, developmental delay, distinctive facial features, tapered fingers and short toes and has_material_basis_in X-linked recessive inheritance of mutations in the PHF6 gene. (Human Disease Ontology, DOID_0050681))
CRYGB (cataract 39, multiple types, autosomal dominant)
DNM2 (charcot-marie-tooth disease, axonal, type 2m)
AGL (glycogen storage disease iiia)
SLC33A1 (congenital cataracts, hearing loss, and neurodegeneration)
SMAD7 ({colorectal cancer, susceptibility to, 3})
ATL3 (neuropathy, hereditary sensory, type if)
CNNM4 (jalili syndrome)
CCDC6 (thyroid papillary carcinoma)
TERT ({dyskeratosis congenita, autosomal recessive 4})
ATM (lymphoma, mantle cell)
YARS1 (charcot-marie-tooth disease, dominant intermediate c)
SRC (colon cancer, advanced, somatic)
USH1K (usher syndrome, type ik)
CFL2 (nemaline myopathy 7, autosomal recessive)
NMLFS (nablus mask-like facial syndrome; The 8q22.1 microdeletion syndrome or Nablus mask-like facial syndrome is a rare microdeletion syndrome associated with a distinct facial appearance. (Orphanet Rare Disease Ontology, Orphanet_178303))
SETBP1 (mental retardation, autosomal dominant 29)
STQTL21 ({stature qtl 21})
COL1A1 (ehlers-danlos syndrome, type viia)
DFNB20 (deafness, autosomal recessive 20)
GABRA1 (epileptic encephalopathy, early infantile, 19)
ARHI1 ({age-related hearing impairment 1})
ZNF365 ({nephrolithiasis, uric acid, susceptibility to})
